Organism: Caenorhabditis elegans
Source: WormEnrichr library GO Biological Process AutoRIF Predicted zscore
Set type: genes predicted for the term from their co-expression with genes already linked to it

Genes (200):
aagr-4, abu-12, acn-1, acs-20, acs-5, agmo-1, alh-3, alp-1, atn-1, bbln-1, bli-3, blmp-1, bre-1, bus-24, bus-4, bus-5, C01B10.11, C01F1.5, C05D10.4, C06G1.1, C14H10.3, C18B2.5, C23H3.2, C34C6.3, C34F6.1,
C38H2.2, C52D10.3, cdh-12, cfh-1, cgr-1, clec-180, col-111, col-173, col-48, col-73, cor-1, cpg-7, cpna-1, csq-1, cyp-42A1, dapk-1, dbd-19, dbd-5, dbd-8, dct-6, deb-1, dec-7, dhcr-24, dpy-11, dpy-13,
dpy-18, dpy-4, dpy-5, dpy-8, dsc-4, eat-17, elo-3, emb-9, eps-8, exc-15, F01D5.6, F01G10.10, F07A11.4, F09B12.3, F13D11.4, F23H12.5, F30H5.3, F35H10.10, F36G3.1, F36H9.5, F41E6.12, F44B9.2, F44E2.4, F46C8.8, F46G11.2,
F49E10.2, F54D1.6, F56D3.1, fdgt-1, fkb-3, fkb-5, gas-1, gei-1, glf-1, gly-5, gly-8, got-1.2, grd-1, grd-2, grd-5, grh-1, grl-16, grl-7, gsnl-1, gtnt-16, H03E18.1, H23N18.5, H42K12.3, haf-4, haf-9,
hum-6, idpp-1, ifb-1, inx-16, itx-1, K02E11.10, K02G10.5, K03B8.6, K08E7.5, lev-11, lgc-22, lgx-1, lin-42, lips-9, lon-3, lon-8, mans-2, maph-1.1, mct-4, mlc-1, mlt-10, mlt-8, mlt-9, mua-3, mua-6,
myrf-1, nas-15, nas-37, nep-22, nhr-41, nhx-8, nhx-9, oac-46, pan-1, pat-2, pcp-3, phg-1, phy-2, pqn-35, prmn-1, ptc-3, ptr-1, ptr-11, ptr-14, ptr-16, ptr-18, ptr-21, qua-1, R07E3.1, rig-6,
rol-6, rol-8, sdha-1, sma-5, smp-2, sqt-1, sqt-2, srf-3, subs-4, sups-1, T03D8.6, T04B8.5, T06A4.3, T06D8.10, T06G6.6, T10H10.2, T19B10.2, T23E7.2, T27A10.6, tag-297, tba-4, tdo-2, test-1, tnt-2, tsp-14,
txdc-12.1, ucr-2.2, unc-52, unc-82, vab-19, vha-11, vha-20, wdr-62, wrt-4, wrt-6, Y34B4A.10, Y38A10A.2, Y43F4A.1, Y46G5A.29, Y54F10AM.8, Y65B4BL.1, Y71G12B.25, ZC123.1, zipt-13, ZK1025.2, ZK1025.3, ZK1025.8, ZK154.1, ZK180.6, znf-782

Gene set: collagen and cuticulin-based cuticle development (GO:0040002)
